menieres
Homo sapiens, Harmonizome dataset GeneRIF Biological Term Annotations

Set type: biological term
Association: gene-biological term associations from literature-supported statements describing functions of genes
Measurement: association by literature curation

Genes (21):
ADD1 AQP1 AQP2 AQP4 AQP5 AQP6 AVP AVPR2 FCGR2B FCGR3A HLA-C HLA-DRB1 IL1A MICA MIF MTHFR NOS1 NOS2 SLC1A1 TLR10 TOMM20
